Gene list: r10 part of spinal trigeminal nucleus, caudal part
Species: Mus musculus
Database: Enrichr library Allen Brain Atlas
Set type: genes expressed above or below the brain average in a brain structure
Resource: http://www.brain-map.org/

Up-regulated or higher (301):
2510039O18Rik, Aass, Acoxl, Adam7, Adamts20, Adamts5, Adap2, Adcy4, Afm, Agtr1a, Amotl2, Ankrd33, Apoa4, Arl9, Arsi, Asb6, Ascc3, Atg16l2, Atp1a4, Atp6v1g1, Atp9a, Baz1a, Bcl7b, Bdkrb2, Best2,
Bfsp1, Brms1, Btbd16, C11ORF70, C14ORF39, C15ORF48, C16ORF54, C16ORF95, C18ORF25, C19ORF81, C7ORF31, C9ORF173, C9ORF89, Ca13, Capg, Caskin2, Cavin4, Cbx1, Ccdc121, Cd274, Cd38, Cdh3, Cdkn2aip, Cdx2, Cenpk,
Cenpl, Cep57l1, Cfap263, Chic2, Chrne, Cited1, Clca2, Cldn17, Cmc1, Cnfn, Cnot6, Cr1l, Crlf2, CST9L, Cyp26b1, CYP4F8, Dcaf10, Dhcr7, Dkc1, Dmrt3, Dnase1, Dock8, Dpyd, Duoxa1, Dusp28,
Dvl2, E2f4, Ebf1, Eid2b, Elmod3, Entpd3, Erbb3, Erich6b, Evi2a, Exoc3l2, F2rl2, Faf1, Fap, Fbxo24, Fbxo36, Fndc7, Foxd1, Frrs1, Fut7, Fyttd1, Gabra2, Gadd45b, Galnt5, Galnt6, Gas2,
Gbx1, Gemin7, Gen1, Gfer, Gimap1-gimap5, Gja8, Gjb5, Gk2, Glod5, Glp2r, Glud1, Glyat, Gm2a, Golt1b, Gp2, Gpank1, Gpr84, Grik4, Guca2a, H2aj, Hars2, Hepacam, Hhipl1, Higd1b, HIST2H2BF,
Hmgb4, Hmgcll1, Hormad2, Hoxa2, Hoxa3, Hoxa5, Hoxb1, Hoxb5, Hoxb6, Htr2b, Htr5a, Ibsp, Ikzf1, Ikzf4, Il18rap, Il1f10, Impdh1, Ing5, Ints2, Iqsec3, Isx, Itgb1bp2, Itgbl1, Ivd, Kansl1l,
Kcnh5, Kcnip1, Kcnk5, Kcnq1, Kcnq4, Kctd5, KIAA0825, KIAA0895, KIAA1919, Kl, Krt81, Ldlrap1, Litaf, Lix1, Lpar6, Lrp12, Lyg1, Lyzl6, Map3k14, Ebf3, Mat1a, Mc4r, Mlxipl, Mmp25, Mos,
Morc4, Mpz, N4bp2, Nectin4, Neurl3, Nfam1, Nfe2, Nfe2l2, Nmu, Nppc, Oit3, Osgepl1, P2rx3, Paqr3, Pax8, Pcdhb11, Pcdhb2, Pdlim2, Pfkfb1, Pgap1, Pglyrp1, Pik3r6, Pla2g12a, Pla2g2d, Plcd4,
Pms2, Poc5, Pold3, Polg2, Polm, Ppwd1, Prim1, Prox2, Ptcra, Ptgfr, Pthlh, Ptpn7, Ptrh1, Pwwp3a, Rab38, Rabep2, Ralgps1, Rarres1, Rasal3, Rassf7, Rbm19, Reep4, Rhbdd3, Rilp, Rnase11,
Rnaseh2a, Rrh, Rspo4, Sall3, Samd4, Sart1, Scube3, Sema5b, Sephs2, Septin10, Septin14, SERPINB1, Sertad3, Sfmbt2, Shh, Shld2, Shroom2, Slc16a11, Dda1, Slc22a6, Slc22a8, Slc36a4, Slc40a1, Slco1c1, Sned1,
Spata20, Spata22, Spg7, Spz1, Stat5a, Sun5, Taf13, Taf1d, Tas1r3, TAS2R41, Tbc1d12, Tbx20, Tc2n, Tcaf2, Tgfbrap1, Thg1l, Thumpd2, Timm17a, Tmed6, Tmem171, Tnfsf13b, Tnni2, Tnrc18, Tns4, Tomm40,
Topors, Tram1l1, Trim29, Trmt2b, Troap, Tsc22d4, Txlng, Ubtd1, Ubxn7, Uck2, Ugp2, Vars2, Vegfa, Vwa5a, Wnt5b, Xkr9, Yod1, Zbtb37, Zdhhc1, Zfp24, Zfp354c, Zmat1, ZNF384, ZNF438, ZNF729,
Zng1

Down-regulated or lower (300):
Abl2, Ablim3, Acer3, Adgrg6, Adipoq, Agr2, Aknad1, Amt, Angptl1, Anks3, Antxr1, Ap1g1, Apbb3, Arfgap2, Arhgap20, Arid3b, Ark2c, Arl2bp, Arl6ip5, Armcx2, Atad1, Atg13, Atg2b, Atic, Atp13a1,
Atp6v0d1, Atp6v1f, Rad54l, Avpr1a, Banf1, Barx2, Bbs2, Bbs4, Bex1, Btaf1, C3ORF33, C5ORF51, C7ORF43, Cabin1, Camsap2, Cbx7, Cby1, Ccdc117, Ccdc28a, Ccdc97, Cd69, Cert1, Cgref1, Churc1, Cimap1d,
Col6a2, Commd10, Copz1, Coq7, Crtc3, Csnk1e, Ctbp1, Cxxc4, Cyb5r4, Cyc1, CYP4F22, Dapk2, Dbndd2, Dcaf12, Dcaf13, Dct, Dctn3, Dctn4, Dgkg, Disp2, Dlx5, Dohh, Drap1, Dsg4, Dvl1,
Dym, Ect2, Eef1b2, Eif2s1, Eif5a, Elf1, Enox1, Enpp5, Ercc1, Ergic1, Erp44, Fam110a, Fbxw11, Fcf1, Fcgr2b, Fem1b, Fermt2, Fga, Fgd5, Fhip2a, Fibin, Flrt1, Foxo3, Fxr1, Gabra1,
Gigyf2, Glt6d1, Golm2, Gpat3, Gpr179, Gramd1a, Gstp1, Gtf3c2, Hbs1l, Hdgfl2, Hephl1, Herc1, Hsd17b10, Hsp90aa1, Hyou1, Il4, Inha, Ipo5, Irak1, Kbtbd2, Kbtbd7, Kif23, Klhl17, Klhl20, Lactb2,
Lin37, Llgl2, Lrrc41, Lrrc8d, Lrrn3, Lrtm1, Lyrm4, Marchf10, Mau2, Mcfd2, Mcm4, Mcrip1, Mdm4, Me2, Mea1, Med27, Mlycd, Mrpl50, Mrps26, Mrps27, Mms19, Mtbp, Mtch1, Mttp, Nacc1,
Ncoa3, Ndel1, Ndufs4, Nectin2, Nell2, Nin, Nr2c1, Nrarp, Nudcd1, Or4k1, P4ha1, P4ha2, Park7, Pcbp4, Pcgf1, Pdcd5, Pdcd6, Pgrmc2, Phf13, Phyh, Pip4k2b, Pkia, Pkm, Plekha7, Polb,
Ppp1r11, Ppp1r1b, Ppp1r9a, Ppp4r4, Pprc1, Prr12, Psme3ip1, Ptdss1, Ptgs2, Ptp4a3, Ptprn2, Ptpro, Pusl1, Rab11fip3, Rab11fip4, Rab1a, Rac3, Ranbp1, Rarg, Rbm34, Rchy1, Rcor2, Rfwd3, Rhbdl1, Rit1,
Rnasek, Rnf14, Rpap3, Rpl11, Rpl19, Rpl28, Rpl31, Rps11, Rps21, RSPH3, S1pr1, Samd5, Selenow, Sema3c, Serac1, Setx, Sfi1, Sgms1, Sh2d3c, She, Sil1, Sirt1, Slain1, Slc16a13, Slc25a27,
Slc25a32, Slc25a42, Slc30a1, Slc61a1, Smg7, Smpd1, Snap29, Sncg, Snx10, Snx6, Soat1, Sos1, Spcs1, St3gal4, Stk38, Stx5a, Supv3l1, Syngr1, Syngr2, T, Tbc1d10c, Tcta, Tfam, Tfap2c, Tgfbr3,
Thsd1, Tigd2, Tle3, Tln1, Tm9sf3, Tmbim6, Tmco6, Tmed3, Tmeff2, Tmem175, Tmem183a, Tmem192, Tmem38a, Tmem50a, Tmtc3, Tnfrsf8, Tnr, Toe1, Tpd52l1, Tpst1, Trmt2a, Trpt1, Tsga13, Tsku, Tsnax,
Tspoap1, Ttk, Ttc27, Tubgcp3, Tubgcp6, Tusc3, Ube2a, Ube2k, Upf1, Upk3a, Use1, Usp4, Vamp4, Vps26a, Wdr26, Wdr48, Wdr5, Wrnip1, Xtbd1, Xylt2, Zap70, Zfp410, ZNF236, ZNF25, ZNF286A
